# suckling behavior (GO:0001967)

Organism: Homo sapiens
Source: miEAA, GO Annotations indirect mature

microRNAs (67):
- hsa-miR-1248
- hsa-miR-15a-5p
- hsa-miR-103a-3p
- hsa-miR-573
- hsa-miR-21-5p
- hsa-miR-4295
- hsa-miR-16-5p
- hsa-miR-301a-3p
- hsa-miR-374c-5p
- hsa-miR-4795-5p
- hsa-miR-4680-3p
- hsa-miR-454-3p
- hsa-miR-567
- hsa-miR-195-5p
- hsa-miR-3666
- hsa-miR-497-5p
- hsa-miR-4478
- hsa-miR-6838-5p
- hsa-miR-7849-3p
- hsa-miR-136-5p
- hsa-miR-374b-3p
- hsa-miR-515-5p
- hsa-miR-4465
- hsa-miR-630
- hsa-miR-1237-3p
- hsa-miR-4524b-5p
- hsa-miR-646
- hsa-miR-4524a-5p
- hsa-miR-766-3p
- hsa-miR-519a-3p
- hsa-miR-615-3p
- hsa-miR-4452
- hsa-miR-3924
- hsa-miR-4666b
- hsa-miR-106a-3p
- hsa-miR-519b-3p
- hsa-miR-424-5p
- hsa-miR-196a-5p
- hsa-miR-197-3p
- hsa-miR-1305
- hsa-miR-503-5p
- hsa-miR-23b-3p
- hsa-miR-4272
- hsa-miR-107
- hsa-miR-130b-3p
- hsa-miR-1297
- hsa-miR-297
- hsa-miR-3925-3p
- hsa-miR-6838-3p
- hsa-miR-519e-5p
- hsa-miR-148a-5p
- hsa-miR-6868-3p
- hsa-miR-15b-5p
- hsa-miR-655-3p
- hsa-miR-4540
- hsa-miR-26b-5p
- hsa-miR-26a-5p
- hsa-miR-3929
- hsa-miR-3140-5p
- hsa-miR-130a-3p
- hsa-miR-590-3p
- hsa-miR-3616-5p
- hsa-miR-301b-3p
- hsa-miR-519c-3p
- hsa-miR-3168
- hsa-miR-554
- hsa-miR-5697
